B3GNT2
Homo sapiens, Enrichr library BioPlex 2017

Set type: proteins that physically interact with the named protein or belong to its complex
Resource: http://bioplex.hms.harvard.edu/

Genes (21):
ARMC6 ATP6V0D1 C1GALT1C1 CAPN2 CD79B CDK3 EDEM2 FAM3C FKRP GALNT7 ITGA7 ITGAV ITGB8 LDLR MOXD1 NDUFA10 NRG1 PAM PON2 TOR1AIP2 TUBA4A
